GO term: proton motive force-driven mitochondrial ATP synthesis
Species: Candida parapsilosis CDC317
Database: Gene Ontology annotations
Description: The chemical reactions and pathways resulting in the formation of ATP driven by transport of protons across a mitochondrial membrane to generate an electrochemical gradient (proton-motive force).
Identifier: GO:0042776
Parent terms: is a proton motive force-driven ATP synthesis; part of oxidative phosphorylation
Aspect: biological process
Evidence codes: IEA electronic annotation

Genes annotated directly (1):
- ATP2 (F1F0 ATP synthase subunit beta): acts upstream of or within, IEA
